# GOBP_GLYCOSIDE_CATABOLIC_PROCESS

Organism: Mus musculus
Source: MSigDB 2026.2.Mm, GO biological process

glycoside catabolic process

Members (6):
- Fuca1 (fucosidase, alpha-L- 1, tissue)
- Fuca2 (fucosidase, alpha-L- 2, plasma)
- Gba1 (glucosylceramidase beta 1)
- Gba2 (glucosidase beta 2)
- Gla (galactosidase, alpha)
- Naga (N-acetyl galactosaminidase, alpha)

Exact source: GO:0016139
